GO term: arachidonate omega-hydroxylase activity
Species: Bos taurus
Database: Gene Ontology annotations
Description: Catalysis of the reaction: (5Z,8Z,11Z,14Z)-eicosatetraenoate + O2 + reduced [NADPH--hemoprotein reductase] = 20-hydroxy-(5Z,8Z,11Z,14Z)-eicosatetraenoate + H+ + H2O + oxidized [NADPH--hemoprotein reductase]. (5Z,8Z,11Z,14Z)-icosatetraenoic acid is also known as arachidonic acid is also and 20-hydroxy-(5Z,8Z,11Z,14Z)-eicosatetraenoate as 20-HETE.
Identifier: GO:0052869
Synonyms: arachidonic acid omega-hydroxylase activity; arachidonic acid:oxygen 1-oxidoreductase activity
Parent terms: is a oxidoreductase activity, acting on paired donors, with incorporation or reduction of molecular oxygen, reduced flavin or flavoprotein as one donor, and incorporation of one atom of oxygen
Aspect: molecular function
Evidence codes: IEA electronic annotation; ISS sequence or structural similarity

Genes annotated directly (1):
- CYP2U1 (cytochrome P450 family 2 subfamily U member 1): enables, IEA; ISS
